jaundice
Mus musculus, Mouse Genome Informatics, Mammalian Phenotype annotations of single-gene genotypes

clinical manifestation of hyperbilirubinemia, with deposition of bile pigments in the skin, resulting in yellowish staining of the skin and mucous membranes

Identifier: MP:0000611
Synonyms: icterus
Parent terms: is a abnormal liver physiology

Genes whose perturbation gives this phenotype (16):
- Pon3 (paraoxonase 3): Pon3<tm1Dmsh>/Pon3<tm1Dmsh> PMID:25477283
- Foxp3 (forkhead box P3): Foxp3<sf>/Y PMID:2053595
- Onecut1 (one cut domain, family member 1): Onecut1<tm1Flem>/Onecut1<tm1Flem> PMID:11934848
- Fech (ferrochelatase): Fech<m1Pas>/Fech<m1Pas> PMID:1939658; Fech<m1Pas>/Fech<tm1.1(FECH*)Emi> PMID:28093505
- hubb (hyper-unconjugated bilirubinemia): hubb/hubb PMID:4086788
- Spta1 (spectrin alpha, erythrocytic 1): Spta1<sph>/Spta1<sph> PMID:14451913; Spta1<sph-ha>/Spta1<sph-ha>; Spta1<sph-2Bc>/Spta1<sph-2Bc> PMID:6841965; 4 more
- Sptb (spectrin beta, erythrocytic): Sptb<ja>/Sptb<ja>; Sptb<ja>/Sptb<ja> PMID:6763106
- Lama4 (laminin, alpha 4): Lama4<tm1Ktry>/Lama4<tm1Ktry> PMID:11809810
- Invs (inversin): Invs<inv>/Invs<inv> PMID:15213262
- Ank1 (ankyrin 1, erythroid): Ank1<nb>/Ank1<nb>; Ank1<Rbc2>/Ank1<Rbc2> PMID:19179303; Ank1<nb>/Ank1<nb> PMID:6763106; 3 more
- Fah (fumarylacetoacetate hydrolase): Fah<tm1Mgo>/Fah<tm1Mgo> PMID:10518553
- Ugt1a2 (UDP glucuronosyltransferase 1 family, polypeptide A2): Ugt1<tm1Rhtu>/Ugt1<tm1Rhtu> PMID:18180294; Ugt1<tm1.1Afmu>/Ugt1<tm1.1Afmu> PMID:22094718; Ugt1<tm1.1Afmu>/Ugt1<tm1.1Afmu> PMID:25062689
- Jag1 (jagged 1): Jag1<Ndr>/Jag1<Ndr> PMID:29162437
- mpc295H: mpc295H/mpc295H PMID:27534441
- Hnf1a (HNF1 homeobox A): Hnf1a<tm1Mya>/Hnf1a<tm1Mya> PMID:8598044; Hnf1a<tm2Mya>/Hnf1a<tm2Mya> PMID:8598044
- Nr1h4 (nuclear receptor subfamily 1, group H, member 4): Nr1h4<tm1.1Mbj>/Nr1h4<tm1.1Mbj> PMID:23700488
